Organism: Homo sapiens
Source: Harmonizome dataset GeneRIF Biological Term Annotations
Set type: biological term
Association: gene-biological term associations from literature-supported statements describing functions of genes
Measurement: association by literature curation

Genes (14):
BCKDHB, BNIPL, CSNK2A1, CXCL8, DAXX, EPHX1, IL6, LIG4, SIN3A, SP1, SP3, TBXA2R, TP53, XRCC4

Set: e1b
